Gene set: ascites tumor cell
Species: Homo sapiens
Database: Harmonizome dataset TISSUES Text-mining Tissue Protein Expression Evidence Scores
Set type: tissue
Association: protein-tissue associations from automated text-mining of biomedical literature
Measurement: association by text-mining

Genes (120):
- GPR176 (G protein-coupled receptor 176)
- HK1 (hexokinase 1)
- GABARAP (GABA type A receptor-associated protein)
- PFKM (phosphofructokinase, muscle)
- PNMA2 (PNMA family member 2)
- TDO2 (tryptophan 2,3-dioxygenase)
- CHST14 (carbohydrate sulfotransferase 14)
- ADSS2 (adenylosuccinate synthase 2)
- C1D (C1D nuclear receptor corepressor)
- OSBPL8 (oxysterol binding protein like 8)
- ZNF675 (zinc finger protein 675)
- FXR1 (FMR1 autosomal homolog 1)
- PFKP (phosphofructokinase, platelet)
- UGP2 (UDP-glucose pyrophosphorylase 2)
- MTHFD1L (methylenetetrahydrofolate dehydrogenase (NADP+ dependent) 1 like)
- GYS2 (glycogen synthase 2)
- EEF2 (eukaryotic translation elongation factor 2)
- EMP2 (epithelial membrane protein 2)
- HBB (hemoglobin subunit beta)
- TM4SF1 (transmembrane 4 L six family member 1)
- RPS3 (ribosomal protein S3)
- H3C14 (H3 clustered histone 14)
- H3C15 (H3 clustered histone 15)
- H3C13 (H3 clustered histone 13)
- GYS1 (glycogen synthase 1)
- MUC4 (mucin 4, cell surface associated)
- HSPA9 (heat shock protein family A (Hsp70) member 9)
- YBX1 (Y-box binding protein 1)
- HK2 (hexokinase 2)
- ILF3 (interleukin enhancer binding factor 3)
- CAPN1 (calpain 1)
- TYMS (thymidylate synthetase)
- SRM (spermidine synthase)
- GLUD2 (glutamate dehydrogenase 2)
- CPS1 (carbamoyl-phosphate synthase 1)
- PKHD1 (PKHD1 ciliary IPT domain containing fibrocystin/polyductin)
- BARD1 (BRCA1 associated RING domain 1)
- NT5E (5'-nucleotidase ecto)
- MAT2A (methionine adenosyltransferase 2A)
- DNAH8 (dynein axonemal heavy chain 8)
- PKLR (pyruvate kinase L/R)
- RNASEH2A (ribonuclease H2 subunit A)
- TAF8 (TATA-box binding protein associated factor 8)
- GLUD1 (glutamate dehydrogenase 1)
- LDHAL6B (lactate dehydrogenase A like 6B)
- PARG (poly(ADP-ribose) glycohydrolase)
- NPTN (neuroplastin)
- CFI (complement factor I)
- PKM (pyruvate kinase M1/2)
- NAGA (alpha-N-acetylgalactosaminidase)
- LIF (LIF interleukin 6 family cytokine)
- MAT1A (methionine adenosyltransferase 1A)
- DMRTA1 (DMRT like family A1)
- NRL (neural retina leucine zipper)
- ODC1 (ornithine decarboxylase 1)
- CSH1 (chorionic somatomammotropin hormone 1)
- LIG1 (DNA ligase 1)
- CHKA (choline kinase alpha)
- CSH2 (chorionic somatomammotropin hormone 2)
- LDHAL6A (lactate dehydrogenase A like 6A)
- H2AC4 (H2A clustered histone 4)
- H2AC8 (H2A clustered histone 8)
- CAPNS1 (calpain small subunit 1)
- PYCR1 (pyrroline-5-carboxylate reductase 1)
- PLA2G1B (phospholipase A2 group IB)
- LIG4 (DNA ligase 4)
- PAPSS1 (3'-phosphoadenosine 5'-phosphosulfate synthase 1)
- AOX1 (aldehyde oxidase 1)
- H2BC18 (H2B clustered histone 18)
- H2BC26 (H2B clustered histone 26)
- H2BC9 (H2B clustered histone 9)
- H2BC5 (H2B clustered histone 5)
- H2BC1 (H2B clustered histone 1)
- PTPRC (protein tyrosine phosphatase receptor type C)
- ALB (albumin)
- H2BC7 (H2B clustered histone 7)
- H2BC4 (H2B clustered histone 4)
- LIG3 (DNA ligase 3)
- RGMA (repulsive guidance molecule BMP co-receptor a)
- JAG2 (jagged canonical Notch ligand 2)
- FTL (ferritin light chain)
- TKT (transketolase)
- SLC4A1 (solute carrier family 4 member 1 (Diego blood group))
- MGAT4C (MGAT4 family member C)
- ANXA2 (annexin A2)
- FTH1 (ferritin heavy chain 1)
- PYGB (glycogen phosphorylase B)
- LDHB (lactate dehydrogenase B)
- H4C15 (H4 clustered histone 15)
- H4C8 (H4 clustered histone 8)
- H4C3 (H4 clustered histone 3)
- H4C12 (H4 clustered histone 12)
- H4C5 (H4 clustered histone 5)
- H4C9 (H4 clustered histone 9)
- H4C11 (H4 clustered histone 11)
- H4C6 (H4 clustered histone 6)
- H4C4 (H4 clustered histone 4)
- H4C1 (H4 clustered histone 1)
- H4C2 (H4 clustered histone 2)
- H4C14 (H4 clustered histone 14)
- PYGL (glycogen phosphorylase L)
- H4C16 (H4 histone 16)
- ALPI (alkaline phosphatase, intestinal)
- H4C13 (H4 clustered histone 13)
- SCGB1A1 (secretoglobin family 1A member 1)
- PYGM (glycogen phosphorylase, muscle associated)
- G6PD (glucose-6-phosphate dehydrogenase)
- OTC (ornithine transcarbamylase)
- LDHC (lactate dehydrogenase C)
- RPS6 (ribosomal protein S6)
- LDHA (lactate dehydrogenase A)
- H2AC20 (H2A clustered histone 20)
- H2AC18 (H2A clustered histone 18)
- H2AC19 (H2A clustered histone 19)
- GSS (glutathione synthetase)
- OXT (oxytocin/neurophysin I prepropeptide)
- IFNA2 (interferon alpha 2)
- LGALS1 (galectin 1)
- PCLAF (PCNA clamp associated factor)
- INS (insulin)
